microRNA set: RP11-540O11.1
Species: Homo sapiens
Database: miEAA, NPInter precursor

microRNAs (3):
- hsa-mir-107
- hsa-mir-6838
- hsa-mir-194-2
